Organism: Mus musculus
Source: miEAA, miRPathDB GO Biological process mature

microRNAs (1):
mmu-miR-653-5p

microRNA set: ornithine metabolic process
